Organism: Mus musculus
Source: CellMarker 2.0
Tissue: Central nervous system
Condition: normal

Marker genes (1):
- Cd79a (CD79A antigen (immunoglobulin-associated alpha)): experiment (PMID 35051311)

Cell type: Plasma cell, Central nervous system
Cell Ontology: CL:0000786
Papers: A spatial and cellular distribution of rabies virus infection in the mouse brain revealed by fMOST and single-cell RNA sequencing. Clinical and translational medicine 2022 (PMID 35051311)
